Organism: Sus scrofa
Source: Gene Ontology annotations
Aspect: biological process
Evidence codes: IBA biological aspect of ancestor; IEA electronic annotation

Genes annotated directly (2):
- XAB2 (XPA binding protein 2): involved in, IBA
- YJU2 (YJU2 splicing factor homolog): involved in, IEA

GO term: generation of catalytic spliceosome for first transesterification step
Formation of a catalytic spliceosome complex ready to perform the first splicing reaction. This occurs by an ATP-dependent conformational change of the pre-catalytic spliceosome.
Identifier: GO:0000349
Synonyms: formation of catalytic spliceosome for first transesterification step
Parent terms: is a protein-RNA complex assembly; part of spliceosomal conformational changes to generate catalytic conformation
